Transcription factor: ZNF684 (zinc finger protein 684)
Species: Homo sapiens
Database: ChEA3 tissue library, osteoblast
Content: genes co-expressed with the factor in samples of this tissue

Co-expressed genes (300):
SMIM19 CAAP1 ZCCHC10 PSTK NDUFA5 PCNP PPP2R3C LIAS PYURF BRMS1L PSMA3 TMEM242 STRBP ZBED11 COX11 RAB3IP TBPL1 ZNG1B TIMM9 EEF1E1 RFK QRSL1 ECHDC1 RPS27A FDX1
SRP9 RWDD1 AIMP1 TAF11 RP11-572P18.1 LARP7 SNAPC5 GEMIN2 MORN2 BCAS2 RPS23 GTF2H5 GGPS1 LIPT1 TMEM126B PDCD2 IFT20 TMEM126A RPL7 CCDC152 RPL22 ITGAE MRPL50 TMEM14A CISD2
ANAPC16 RPS12 SKIC8 FAM229B RP11-382A20.3 CCNB1IP1 CREM ACADM MRPS14 IMMP1L POLR2K KGD4 COPS5 GTF2A2 METAP2 SMIM30 NDUFAF4 BORCS7 PPA2 SUMO1 MKKS SREK1IP1 ZNF32 VCF2 CWF19L2
COMMD6 ASNSD1 SVIP ARL3 RBIS UBE2B TAF9 MRPL13 SMDT1 MIF4GD MOCS2 FUNDC1 SVBP C1orf54 LSM5 MCMDC2 ATP5F1E PCGF6 MRPS33 TLCD5 ERCC8 SRP19 FKBP3 HIGD1A RPL23
NDUFS4 MRPL32 CISD1 MED21 H3-3A ESD PIGX COX6C RPS27 DYNC1LI2 SETD9 C11orf58 RP9P UBA3 TATDN1 MCTS1 ATP5PF MCUR1 UBE2E1 TBCCD1 SF3B6 ENY2 SDHAF3 NDUFAB1 PSMA4
ACP1 TRIAP1 NDUFA6 LSM8 ITGB1BP1 ZNF599 SOCS4 NDUFB5 LRRC28 ACTR6 NUDCD2 HIKESHI FSD2 DCTN6 GNG10 PPIL3 MRPS18C MRPL47 ATP5MK RMDN1 FDXACB1 NUP42 CDKL3 METTL5 SUB1
NDUFB6 COXFA4 TXNDC9 PTS IFTAP ZNG1E AK6 ASF1A RPL39 MNAT1 MPC1 PDCD10 C22orf39 DNAJC19 MAGOHB VPS29 AAMDC ATP5PO SMIM10L1 MRPL33 PSMC6 COMMD8 WNT4 CCDC167 SEC11A
CCNC GTF2F2 KRT17 COA8 SELENOK ZNF3 BLVRA RPS24 HMGN3 HOPX SEPTIN7 RAD51C CRYZL1 SSBP1 MED4 PIGP RPL37 EIF3M RPL26 HMGN5 AC093826.1 CFAP68 COMMD2 SLIRP MTRES1
CWC27 AK9 SDHD SLC25A33 RP11-66N5.2 HMGB1P17 RAB13 BLOC1S1 SNRPE CGRRF1 SEM1 RALYL POLB UBE2D2 COX7B SMIM20 RPAIN CETN3 CAMLG DNAJC15 CEBPZ C12orf57 POLR3GL PCNPP2 LRRC75A
UPF3B RPL6 GON7 TEFM SERF1A SERF1B RPL31 ATP5MJ ZRSR2 ADPRM CMC2 NSA2 RPS13 UBE2V2 MRPL51 CHCHD7 ANAPC10 ENSA PEX3 PTPMT1 POP5 C1orf50 MISO1 ZCRB1 RNF7
DEMA1 GCSH NDUFB3 DPH3 PAIP2B TZMP1 RP11-380D15.2 INTS12 AC092933.4 PTRHD1 COX16 PFDN4 CDC26 PCBD1 RBX1 PIN4 CEACAM8 GPN3 KATNBL1 TUBD1 RP9 COX7A2 ELOC GGCT SNHG32
TPRKB NDUFS5 NOL7 COPS4 COX7C OR5BD1P OARD1 MRPL42 MRPS17 SLC22A6 FOXA2 MYEF2 C16orf95 DYNLT2B MICU2 CHCHD1 TMEM160 RPL22L1 RPL34 NDUFA1 MAGEA9B MTCP1 MRPL40 MPLKIP FMC1
